# aortic valve morphogenesis

Organism: Homo sapiens
Source: Harmonizome dataset GO Biological Process Annotations 2025
Set type: biological process
Association: gene-biological process associations from curated gene annotations
Measurement: association by literature curation

The process in which the structure of the aortic valve is generated and organized. (Gene Ontology, GO_0003180)

Genes (39):
SLIT3, ADAMTS19, SMAD2, HEYL, HEY1, TGFB1, ROCK1, NOTCH1, JAG1, NANOS3, GATA5, SOX9, NFATC1, HEY2, EMILIN1, ERLN, SNAI1, CDH11, ROBO1, RHOA, TIE1, ROBO2, SLIT2, TWIST1, GATA3,
RB1, GATA4, ADAMTS5, EFNA1, SMAD6, DLL4, NKX2-5, AXIN2, TGFBR2, ROCK2, TBX20, SNAI2, NPPA, BMP4

Link: http://amigo.geneontology.org/amigo/term/GO:0003180
